# cuticular plate

Organism: Homo sapiens
Source: Gene Ontology annotations
Aspect: cellular component
Evidence codes: IBA biological aspect of ancestor; IDA direct assay; IEA electronic annotation; ISS sequence or structural similarity

A dense network of actin filaments found beneath the apical cell surface of hair cells, and into which stereocilia are inserted.

Genes annotated directly (7):
- CIB2 (calcium and integrin binding family member 2): located in, IDA PMID:26426422
- FCHSD1 (FCH and double SH3 domains 1): colocalizes with, ISS; IEA
- KNCN (kinocilin): is active in, IBA | located in, IEA
- PIEZO1 (piezo type mechanosensitive ion channel component 1 (Er blood group)): located in, ISS
- PIEZO2 (piezo type mechanosensitive ion channel component 2): located in, ISS
- SNX9 (sorting nexin 9): colocalizes with, ISS; IEA
- TMC2 (transmembrane channel like 2): located in, ISS; IEA

Genes annotated directly: located in, IEA (5):
CALB1, CALB2, SPTA1, SPTAN1, SPTBN1

Identifier: GO:0032437
Parent terms: is a cellular anatomical structure; part of cortical actin cytoskeleton
